Organism: Homo sapiens
Source: Enrichr library DSigDB
Set type: genes related to a drug: targets, kinase assay hits, perturbation signatures and literature links
Resource: http://tanlab.ucdenver.edu/DSigDB/DSigDBv1.0/

Genes (14):
TP53, KCNH2, CDK1, ESR2, DRD2, ABCB1, CFL1, ESR1, ABCB11, NFE2L2, NPSR1, MAP4K2, JUN, DRD3

Set: cinnarizine CTD 00005673
